Organism: Mus musculus
Source: Gene Ontology annotations
Aspect: biological process
Evidence codes: IBA biological aspect of ancestor; IEA electronic annotation; IMP mutant phenotype; ISO sequence orthology; ISS sequence or structural similarity

Genes annotated directly (9):
- Baat (bile acid-Coenzyme A: amino acid N-acyltransferase): involved in, IEA; ISO
- Gldc: involved in, IEA
- Glyat (glycine-N-acyltransferase): involved in, ISS; IBA; IEA; ISO
- Gm4952 (predicted gene 4952): involved in, ISO
- Gnmt: involved in, ISO
- Ndp (Norrie disease (pseudoglioma) (human)): acts upstream of or within, IMP PMID:30988181
- Phgdh (3-phosphoglycerate dehydrogenase): acts upstream of or within, IMP (occurs in spinal cord) PMID:19114063
- Shmt1 (serine hydroxymethyltransferase 1 (soluble)): involved in, ISS; ISO; IEA
- Shmt2 (serine hydroxymethyltransferase 2 (mitochondrial)): involved in, ISS; ISO; IEA

Further genes annotated to more specific terms (6):
Sardh, Gcsh, Hao1, Agxt, Amt, Agxt2

GO term: glycine metabolic process
The chemical reactions and pathways involving glycine, aminoethanoic acid.
Identifier: GO:0006544
Synonyms: glycine metabolism
Parent terms: is a proteinogenic amino acid metabolic process
Child terms with annotated genes: glycine biosynthetic process (6); glycine catabolic process (4)
